Organism: Homo sapiens
Source: Enrichr library Jensen DISEASES
Set type: genes associated with a disease
Resource: http://diseases.jensenlab.org/

Genes (20):
- AMACR (alpha-methylacyl-CoA racemase)
- ANKRD2 (ankyrin repeat domain 2)
- CACNG7 (calcium voltage-gated channel auxiliary subunit gamma 7)
- CDH16 (cadherin 16)
- CLDN7 (claudin 7)
- CLDN8 (claudin 8)
- FAAH2 (fatty acid amide hydrolase 2)
- FLCN (folliculin)
- FXYD2 (FXYD domain containing ion transport regulator 2)
- KIT (KIT proto-oncogene, receptor tyrosine kinase)
- KRT7 (keratin 7)
- MME (membrane metalloendopeptidase)
- MST1R (macrophage stimulating 1 receptor)
- PDXDC1 (pyridoxal dependent decarboxylase domain containing 1)
- PRCC (proline rich mitotic checkpoint control factor)
- PVALB (parvalbumin)
- S100A1 (S100 calcium binding protein A1)
- SYNGR3 (synaptogyrin 3)
- TFE3 (transcription factor binding to IGHM enhancer 3)
- ZNF765 (zinc finger protein 765)

Set: Renal oncocytoma
